Organism: Mus musculus
Source: MSigDB 2026.2.Mm, Mammalian Phenotype Ontology

Members (8):
Hotair Hoxc10 Hoxc13 Ppp5c Rpl38 Hoxd9 Gt(ROSA)26Sor Sytl1

Gene set: MP_CAUDAL_VERTEBRAL_TRANSFORMATION
homeotic transformation of any caudal vertebrae to adopt the fate of another vertebrae
Exact source: MP:0004614
